Organism: Gallus gallus
Source: Gene Ontology annotations
Aspect: molecular function
Evidence codes: IEA electronic annotation

Genes annotated directly (1):
- TRNT1 (tRNA nucleotidyl transferase 1): enables, IEA

GO term: CCACCA tRNA nucleotidyltransferase activity
Catalysis of the reaction: a tRNA with a 3' CCA end + 2 CTP + ATP = a tRNA with a 3' CCACCA end + 3 diphosphate.
Identifier: GO:0160016
Parent terms: is a cytidylyltransferase activity; is a catalytic activity, acting on a tRNA
